# myofibrillar myopathy 5

Organism: Homo sapiens
Source: Alliance of Genome Resources disease annotations
Evidence codes: IAGP association of genotype and phenotype; IEA electronic annotation

A myofibrillar myopathy that has material basis in heterozygous mutation in the FLNC gene on chromosome 7q32.

Associated genes (3):
- FLNB (filamin B): implicated via orthology, IEA based on cher (Dme)
- FLNA (filamin A): implicated via orthology, IEA based on cher (Dme)
- FLNC (filamin C): implicated via orthology, IEA based on Flnc (Mmu), cher (Dme) | implicated, IAGP

Identifier: DOID:0080096
Synonyms: filamin C-related myofibrillar myopathy; filaminopathy; filaminopathy, autosomal dominant; MFM5; MFM, filamin C-related
Parent terms: is a autosomal dominant disease; is a myofibrillar myopathy
